PFOCR Pathways 2023
Organism: Homo sapiens
Source: Enrichr
Each entry lists genes read from a pathway figure of a published paper.

PIGQ, RPIA, POLD1, ADK, PGLS, PGD, GPI (PMC5030232 F7)
INSR, BAD, FAS, FOS, EEF2 (PMC4103865 F2)
FAS, SCAP, PCSK9, APOE, LDLR, APOB (PMC5031950 F2)
EGF, BAD, ERBB2, TGFA, BRAF, GRB2, EGFR (PMC4150760 F3)
ABCC2, MAPT, MAP4, MAP2, CYP1B1, CYP3A4, ABCG2 (PMC5034715 F4)
SKI, GSC, TLK2, GRB2, SMAD6, NODAL (PMC5035020 F4)
BCR, SRC, EGF, HGF, NGF (PMC5035594 F2)
GYS2, PKLR, FASN, MTTP, KHK, ALDOB, ACACA, GCK (PMC5035631 F1)
CYLD, TRADD, FADD, TNF, TRAF2, MLKL, TLR3 (PMC5036404 F2)
TRAF4, MSN, TRAF6, RAC1, PVR (PMC5036929 F2)
TG, SCD, FAS, FABP1, APOB (PMC5037084 F1)
FH, MDH2, IDH2, ACO2, FLNB, CS (PMC6903684 F1)
TGFB1, FH, LCK, CD4, IFNG, CD28, TNF, FLNB (PMC5314913 F2)
EBI3, STAT4, IL12RB2, TYK2, JAK1 (PMC7990793 F4)
ELF2, XBP1, BAX, TRAF2, ATF6, ATF4 (PMC5037829 F2)
IRS2, STAT3, IGF1, MTOR, IGF1R (PMC5038225 F1)
GLB1, CSRP1, NEU1, ACTN1, MUC13, CFTR, EPS8, VCL (PMC5038604 F4)
MYD88, TRAF6, IRF3, TLR9, TLR4 (PMC5039077 F23)
IRF1, STAT1, IFNG, CD14, JAK1, JAK2 (PMC5040924 F12)
NOTCH1, FUT9, PAX6, HES5, NUMB (PMC3397862 F7)
MYD88, HNRNPA2B1, TINCR, ERBB2, PABPC1 (PMC7482807 F3)
VANGL1, APC, SMURF1, PTEN, DAAM1, CDC42 (PMC5041887 F6)
VANGL2, FMNL2, SMURF1, PTEN, CDC42 (PMC5041887 F7)
SRC, TP53, PTEN, BRCA1, GRB2, MTOR, CDC42 (PMC5043614 F1)
G6PD, LPL, G6PDX, FAS, TP53, MTOR, EGFR (PMC5043614 F2)
BAD, HGF, MET, MTOR, MDM2 (PMC5045229 F4)
ATF2, SMAD3, SMAD2, JUN, THBS1, BMP7 (PMC5052620 F10)
UST, BAD, CDK2, PTEN, ATR (PMC5054714 SF1)
MAF, RRN3, SHPRH, CHD4, MTOR, POLI (PMC6289701 F2)
SMPD3, PHOSPHO1, PTH, BMP2, ALPL, PTH1R, BMPR1A (PMC5055575 F9)
IL7, CD4, GIMAP2, GIMAP7, IL7R (PMC8066113 F2)
PIK3CA, PTEN, MET, BRAF, KRAS, MTOR, EGFR (PMC5056326 F1)
NRAS, PTEN, MET, BRAF, KRAS, MTOR, EGFR (PMC5056326 F2)
PLTP, PPARA, UBC, MMP1, CPT2, ILK, LPL, MMP1A (PMC5056854 F5)
RET, DUSP6, WNT11, GDNF, SPRY1, GFRA1, ETV4, ETV5 (PMC6240607 F4)
GSK3B, APC, FZD6, STAT3, TCF4 (PMC5059456 F9)
PCNA, YAP1, CDK4, CDK2, MMP9 (PMC5059871 F2)
EED, CAT, CAD, MB, ERF, BAK1, ATF6, COMT (PMC5061430 F6)
XBP1, ATM, CD36, VEGFA, CD44 (PMC5061598 F2)
EGF, EPO, BDNF, TSC2, CCN4, TSC1, SIRT1, MTOR (PMC5061806 F2)
